Gene list: Serotonin HTR1 group and FOS pathway
Species: Homo sapiens
Database: Enrichr library BioPlanet 2019
Set type: genes taking part in a curated pathway
Resource: https://tripod.nih.gov/bioplanet/

Genes (32):
- RAP1A (RAP1A, member of RAS oncogene family)
- ITPR1 (inositol 1,4,5-trisphosphate receptor type 1)
- MAP2K3 (mitogen-activated protein kinase kinase 3)
- HTR1B (5-hydroxytryptamine receptor 1B)
- MAPK14 (mitogen-activated protein kinase 14)
- MAP3K1 (mitogen-activated protein kinase kinase kinase 1)
- BRAF (B-Raf proto-oncogene, serine/threonine kinase)
- GNAI1 (G protein subunit alpha i1)
- PDPK1 (3-phosphoinositide dependent protein kinase 1)
- HTR1E (5-hydroxytryptamine receptor 1E)
- HTR1D (5-hydroxytryptamine receptor 1D)
- HTR1F (5-hydroxytryptamine receptor 1F)
- RHOA (ras homolog family member A)
- GNAI3 (G protein subunit alpha i3)
- FOS (Fos proto-oncogene, AP-1 transcription factor subunit)
- RASGRP1 (RAS guanyl releasing protein 1)
- RPS6KA5 (ribosomal protein S6 kinase A5)
- ELK1 (ETS transcription factor ELK1)
- RASGRF1 (Ras protein specific guanine nucleotide releasing factor 1)
- MAP2K1 (mitogen-activated protein kinase kinase 1)
- HTR1A (5-hydroxytryptamine receptor 1A)
- GNAO1 (G protein subunit alpha o1)
- ELK4 (ETS transcription factor ELK4)
- CREB1 (cAMP responsive element binding protein 1)
- MAP2K2 (mitogen-activated protein kinase kinase 2)
- MAPK3 (mitogen-activated protein kinase 3)
- MAP2K6 (mitogen-activated protein kinase kinase 6)
- MAPKAPK3 (MAPK activated protein kinase 3)
- MAPKAPK2 (MAPK activated protein kinase 2)
- SRF (serum response factor)
- GNAI2 (G protein subunit alpha i2)
- PIK3CA (phosphatidylinositol-4,5-bisphosphate 3-kinase catalytic subunit alpha)
